Regulator (lncRNA or gene): PART1 (prostate androgen-regulated transcript 1)
Species: Homo sapiens
Database: LncTarD

Positively regulated targets (10):
- CHRAC1 (chromatin accessibility complex subunit 1): Ovarian cancer, ceRNA(miR-512-3p), apoptosis process(-);cell migration(+);cell invasion(+);cell proliferation(+); PMID 34030482
- JAK3 (Janus kinase 3): Non-small cell lung cancer, ceRNA(miR-635), cell proliferation(+);cell migration(+);cell invasion(+);JAK/STAT signaling pathway(+);tumor growth(+); PMID 31436388
- JAK1 (Janus kinase 1): Non-small cell lung cancer, ceRNA(miR-635), cell proliferation(+);cell migration(+);cell invasion(+);JAK/STAT signaling pathway(+);tumor growth(+); PMID 31436388
- SOX4 (SRY-box transcription factor 4): Osteoarthritis, ceRNA(miR-195-5p), cancer progression(+); PMID 31646607
- BCL2 (BCL2 apoptosis regulator): Esophagus squamous cell carcinoma, ceRNA(miR-129), chemoresistance(+); PMID 30049286
- CTNNB1 (catenin beta 1): Colorectal cancer, ceRNA(miR-520h), cell proliferation(+);cell migration(+);cell invasion(+);apoptosis process(-); Colorectal cancer, ceRNA(miR-150-5p), cell proliferation(+);cell migration(+);cell invasion(+);apoptosis process(-); PMID 31669140
- RUNX3 (RUNX family transcription factor 3): Osteoporosis, ceRNA(miR-185-5p), cell differentiation(+);apoptosis process(-); PMID 34431433
- SMAD3 (SMAD family member 3): Osteoarthritis, sponge, cell viability(-);apoptosis process(+); PMID 31571401
- TGFBR2 (transforming growth factor beta receptor 2): Osteoarthritis, sponge, cell viability(-);apoptosis process(+); PMID 31571401
- DNMT3A (DNA methyltransferase 3 alpha): Colon cancer, DNA methylation;ceRNA(miR-143), cancer progression(+); PMID 28619512

Negatively regulated targets (4):
- MIR4516 (microRNA 4516): Breast cancer, sponge, cell proliferation(+);cell invasion(+);cell migration(+); PMID 32922076
- MIR122 (microRNA 122): Pancreatic cancer, sponge, cell proliferation(+);cell invasion(+);apoptosis process(-);cancer progression(+); PMID 33865422
- PDGFB (platelet derived growth factor subunit B): Gastric cancer, epigenetic regulation, PDGFRbeta/PI3K/AKT signaling pathway(-); PMID 32901105
- miR-190a-3p: Intervertebral disc degeneration, sponge, cell viability(-);apoptosis process(-);inflammatory response(-);ECM degradation(+); PMID 33376513
